Phenotype: Hemeralopia
Species: Homo sapiens
Database: Human Phenotype Ontology gene annotations
Description: A visual defect characterized by the inability to see as clearly in bright light as in dim light. The word hemeralopia literally means day blindness.
Identifier: HP:0012047
Synonyms: Day blindness
Parent terms: is a Abnormality of vision

Genes with this phenotype in their diseases (10):
- ATXN7 (ataxin 7): Spinocerebellar ataxia type 7 (ORPHA:94147, occasional)
- CEP78 (centrosomal protein 78): cone-rod dystrophy and hearing loss 1 (OMIM:617236, 1/3)
- CNGA3 (cyclic nucleotide gated channel subunit alpha 3): achromatopsia 2 (OMIM:216900, 2/2)
- GRM6 (glutamate metabotropic receptor 6): congenital stationary night blindness 1B (OMIM:257270)
- GUCY2D (guanylate cyclase 2D, retinal): cone-rod dystrophy 6 (OMIM:601777)
- IFT172 (intraflagellar transport 172): Bardet-Biedl syndrome 20 (OMIM:619471, 1/2)
- NR2E3 (nuclear receptor subfamily 2 group E member 3): enhanced S-cone syndrome (OMIM:268100)
- NYX (nyctalopin): congenital stationary night blindness 1A (OMIM:310500)
- SCO2 (synthesis of cytochrome C oxidase 2): cardioencephalomyopathy, fatal infantile, due to cytochrome c oxidase deficiency 1 (OMIM:604377, 1/1)
- TULP1 (TUB like protein 1): Leber congenital amaurosis 15 (OMIM:613843, 7/7)
